Organism: Mus musculus
Source: MSigDB 2026.2.Mm, Mammalian Phenotype Ontology

Members (34):
Notum, Slc39a13, Ctsk, Ibsp, Nfe2l2, Cdkn1a, Ank, Pfas, Nfic, Smpd3, Ano5, Ifng, Il10, Tnn, Fam83h, Pax9, Gja1, Postn, Alpl, Lef1, Msx1, Wnt10a, Tnf, Dspp, Ctsl,
Itga11, Inhba, Il4, Antxr1, Dcn, Sh3bp2, Dmp1, Ednra, Il12b

Set: MP_ABNORMAL_PERIODONTIUM_MORPHOLOGY
any structural anomaly of the specialized tissues that both surround and support the teeth, maintaining them in the maxillary and mandibular bones; it consists of four principal components: the gums (gingiva), periodontal ligament, cementum, and alveolar bone proper
Exact source: MP:0030131
